# Intestinal carcinoma

Organism: Homo sapiens
Source: DisGeNET, all sources
Class: Neoplastic Process

Score below 0.1, mostly text-mined (7):
- APOC3 (apolipoprotein C3)
- CAV1 (caveolin 1)
- EPHB2 (EPH receptor B2)
- HNF4A (hepatocyte nuclear factor 4 alpha)
- OAT (ornithine aminotransferase)
- MAPK1 (mitogen-activated protein kinase 1)
- SULT2A1 (sulfotransferase family 2A member 1)

UMLS: C0221715
